Organism: Homo sapiens
Source: Enrichr library DSigDB
Set type: genes related to a drug: targets, kinase assay hits, perturbation signatures and literature links
Resource: http://tanlab.ucdenver.edu/DSigDB/DSigDBv1.0/

Genes (13):
- MYC (MYC proto-oncogene, bHLH transcription factor)
- CYP19A1 (cytochrome P450 family 19 subfamily A member 1)
- CYP2D6 (cytochrome P450 family 2 subfamily D member 6 (gene/pseudogene))
- ESR1 (estrogen receptor 1)
- CACNA1H (calcium voltage-gated channel subunit alpha1 H)
- ABCB1 (ATP binding cassette subfamily B member 1)
- CYP3A4 (cytochrome P450 family 3 subfamily A member 4)
- HSPB1 (heat shock protein family B (small) member 1)
- CYP1A2 (cytochrome P450 family 1 subfamily A member 2)
- CYP2C9 (cytochrome P450 family 2 subfamily C member 9)
- AR (androgen receptor)
- TAAR1 (trace amine associated receptor 1)
- NR3C1 (nuclear receptor subfamily 3 group C member 1)

Gene list: danazol TTD 00007428
